Organism: Drosophila melanogaster
Source: FlyEnrichr library GO Biological Process 2018
Set type: genes annotated to a Gene Ontology biological process

Genes (14):
IntS12, defl, IntS6, IntS4, CG34183, CG1239, bin3, IntS3, IntS8, IntS9, IntS11, IntS2, IntS10, IntS1

Set: snRNA metabolic process (GO:0016073)
